Human papillomavirus 136 transforming protein (gene: E7)
Homo sapiens, Enrichr library Virus-Host PPI P-HIPSTer 2020

Set type: human proteins that interact, or are predicted to interact, with a virus or viral protein
Resource: http://phipster.org/

Genes (16):
SRC, EZR, MSN, RBL1, ESR1, ELAVL1, SUMO2, UBD, RAD23B, VARS1, TARS1, RB1, FN1, RBL2, SUMO1, UBC
